PMC4147934-1755-8794-7-50-S3.xlsx-gene-set table-MYC MYC
Homo sapiens, Enrichr library Rummagene transcription factors

Study: PMC4147934
Set type: gene sets mined from supplementary tables of open-access papers
Resource: https://rummagene.com/

Genes (124):
SLC39A6, SNRPB, ID2, RPS19, POLD2, IRF9, LTA4H, MYCT1, CDK4, CTSC, HSPA4, RCC1, PPIA, BCAT1, PINK1, UXT, MRTO4, FOSL1, TK1, EXOSC8, DBI, EIF4B, RPL9, CDC25C, HSPA8,
MGST1, PSMB1, FASN, APEX1, RPL26, RFC2, RPL5, NBN, MSH2, RPL32, EIF4E, TFRC, HSPD1, PRPS2, RPS20, TYMS, NME2P1, NRAS, RPL19, HNRNPA1L2, ODC1, CCT5, AIMP2, RPL27A, UCHL1,
SHMT1, PSMG1, NPM1, PHB1, NME1-NME2, CAD, CDC25A, RPL3, EMP1, EIF2S1, DKC1, PREP, PRDX3, EIF3CL, HNRNPA1L3, AKAP1, IMPA2, PYCR1, RPL22, CCNB1, NUCLEOLIN, TXN, FXN, MTHFD1, CSTB,
E2F3, CBX3, MAT2A, YBX3, HSPA9, NME2, SURF6, PA2G4, CCND2, CKS2, NUP155, RPS13, PCNA, TP53, CEBPZ, RPS6KA2, E2F1, HMGA1, DDX10, BAX, RPS16, PPID, SRM, PTMA, SNRPD3,
H2AZ1, METTL1, RPS5, NAP1L1, PAX3, DPY30, RIOX2, HNRNPA2B1, DDX5, LDHA, SLC25A3, HNRNPA1, RPL27, TOP1, GNL3, GAPDH, NME1, ENO1, UBE2C, RPL26L1, DDX18, EIF3C, PPAT, RPL13
